Marden-Walker syndrome
Homo sapiens, Enrichr library Rare Diseases AutoRIF Gene Lists

Set type: genes associated with a disease
Resource: https://amp.pharm.mssm.edu/geneshot/

Genes (9):
- CCS (copper chaperone for superoxide dismutase)
- CHIA (chitinase acidic)
- CHST14 (carbohydrate sulfotransferase 14)
- DGCR2 (DiGeorge syndrome critical region gene 2)
- L1CAM (L1 cell adhesion molecule)
- NCAM2 (neural cell adhesion molecule 2)
- PIEZO2 (piezo type mechanosensitive ion channel component 2)
- RUNX1 (RUNX family transcription factor 1)
- SCARF2 (scavenger receptor class F member 2)
